PMC9882438-media-1.xlsx-eTable 3-eTable 3 - List Of Genes In DNA Damage Repair DDR Pathways DDR1
Homo sapiens, Enrichr library Rummagene kinases

Study: PMC9882438
Set type: gene sets mined from supplementary tables of open-access papers
Resource: https://rummagene.com/

Genes (48):
- ATM (ATM serine/threonine kinase)
- ATR (ATR checkpoint kinase)
- BARD1 (BRCA1 associated RING domain 1)
- BLM (BLM RecQ like helicase)
- BRCA1 (BRCA1 DNA repair associated)
- BRCA2 (BRCA2 DNA repair associated)
- BRIP1 (BRCA1 interacting DNA helicase 1)
- CHEK2 (checkpoint kinase 2)
- DDB2 (damage specific DNA binding protein 2)
- ERCC1 (ERCC excision repair 1, endonuclease non-catalytic subunit)
- ERCC2 (ERCC excision repair 2, TFIIH core complex helicase subunit)
- ERCC3 (ERCC excision repair 3, TFIIH core complex helicase subunit)
- ERCC4 (ERCC excision repair 4, endonuclease catalytic subunit)
- ERCC5 (ERCC excision repair 5, endonuclease)
- FANCA (FA complementation group A)
- FANCB (FA complementation group B)
- FANCC (FA complementation group C)
- FANCD2 (FA complementation group D2)
- FANCE (FA complementation group E)
- FANCF (FA complementation group F)
- FANCG (FA complementation group G)
- FANCI (FA complementation group I)
- FANCL (FA complementation group L)
- FANCM (FA complementation group M)
- GEN1 (GEN1 structure-specific endonuclease)
- MLH1 (mutL homolog 1)
- MRE11 (MRE11 double strand break repair nuclease)
- MSH2 (mutS homolog 2)
- MSH6 (mutS homolog 6)
- MUTYH (mutY DNA glycosylase)
- NBN (nibrin)
- NTHL1 (nth like DNA glycosylase 1)
- PALB2 (partner and localizer of BRCA2)
- PMS2 (PMS1 homolog 2, mismatch repair system component)
- POLD1 (DNA polymerase delta 1, catalytic subunit)
- POLE (DNA polymerase epsilon, catalytic subunit)
- POLH (DNA polymerase eta)
- RAD51 (RAD51 recombinase)
- RAD51B (RAD51 paralog B)
- RAD51C (RAD51 paralog C)
- RAD54L (RAD54 like)
- RECQL4 (RecQ like helicase 4)
- SLX4 (SLX4 structure-specific endonuclease subunit)
- UBE2T (ubiquitin conjugating enzyme E2 T)
- WRN (WRN RecQ like helicase)
- XPA (XPA, DNA damage recognition and repair factor)
- XPC (XPC complex subunit, DNA damage recognition and repair factor)
- XRCC3 (X-ray repair cross complementing 3)
